Organism: Homo sapiens
Source: Gene Ontology annotations
Aspect: biological process
Evidence codes: IBA biological aspect of ancestor; IDA direct assay; IEA electronic annotation; IMP mutant phenotype

Genes annotated directly (11):
- APOH (apolipoprotein H): involved in, IDA PMID:16480936
- F11 (coagulation factor XI): involved in, IDA PMID:89876; IBA; IEA
- FGA (fibrinogen alpha chain): involved in, IDA PMID:16846481; IEA
- FGB (fibrinogen beta chain): involved in, IDA PMID:16846481
- FGG (fibrinogen gamma chain): involved in, IDA PMID:16846481; IEA
- KLKB1 (kallikrein B1): involved in, IDA PMID:89876; IBA; IEA
- PGK1 (phosphoglycerate kinase 1): involved in, IMP PMID:11130727
- PLAT: involved in, IDA PMID:12694198; IDA (happens during response to symbiotic bacterium) PMID:17849409; IDA (causally upstream of fibrinolysis) PMID:24196407; IEA; 1 more
- PLAU: involved in, IDA (has input PLG; has input UniProtKB:P75391) PMID:25978044; IBA
- PLAUR: involved in, IDA PMID:1689240
- TMPRSS9 (transmembrane serine protease 9): involved in, IBA

GO term: plasminogen activation
The process in which inactive plasminogen is processed to active plasmin. This process includes cleavage at an internal Arg-Val site to form an N-terminal A-chain and C-terminal B-chain held together by a disulfide bond, and can include further proteolytic cleavage events to remove the preactivation peptide.
Identifier: GO:0031639
Synonyms: cleavage of plasminogen to plasmin
Parent terms: is a zymogen activation
